# SP2 (Sp2 transcription factor) (part 1 of 6)

Organism: Homo sapiens
Source: GTRD 20.06
Method: at least one ChIP-seq meta-cluster of the factor in the promoter, -1000 to +100 bp from the transcription start site

Bound genes (16557):
A1BG-AS1, AAAS, AACS, AADAT, AAGAB, AAK1, AAMDC, AAMP, AANAT, AAR2, AARD, AARS1, AARS2, AARSD1, AASDH, AASDHPPT, AASS, AATBC, AATF, ABAT, ABCA11P, ABCA13, ABCA15P, ABCA17P, ABCA2,
ABCA3, ABCA5, ABCA7, ABCB1, ABCB10, ABCB4, ABCB6, ABCB7, ABCB8, ABCB9, ABCC1, ABCC10, ABCC11, ABCC13, ABCC3, ABCC4, ABCC5, ABCC5-AS1, ABCD1, ABCD2, ABCD3, ABCD4, ABCE1, ABCF1, ABCF2,
ABCF3, ABCG1, ABCG2, ABCG4, ABHD1, ABHD10, ABHD11, ABHD12, ABHD13, ABHD14A, ABHD14A-ACY1, ABHD14B, ABHD15, ABHD16A, ABHD16B, ABHD17A, ABHD17B, ABHD17C, ABHD18, ABHD2, ABHD3, ABHD4, ABHD5, ABHD6, ABHD8,
ABI1, ABI2, ABITRAM, ABL1, ABL2, ABLIM1, ABLIM3, ABR, ABRACL, ABRAXAS1, ABRAXAS2, ABT1, ABTB1, ABTB2, ABTB3, AC000403.1, AC001226.1, AC002094.4, AC002310.2, AC002310.4, AC002401.1, AC002456.1, AC003070.1, AC003102.1, AC003965.2,
AC003991.1, AC004080.1, AC004156.1, AC004233.2, AC004257.1, AC004263.1, AC004706.1, AC004771.3, AC004771.4, AC004803.1, AC004825.2, AC004839.2, AC004854.2, AC004895.1, AC004908.2, AC005041.3, AC005224.1, AC005229.4, AC005256.1, AC005280.1, AC005288.1, AC005332.1, AC005332.4, AC005342.1, AC005379.1,
AC005387.2, AC005486.1, AC005523.1, AC005597.1, AC005606.2, AC005614.1, AC005625.1, AC005696.1, AC005759.1, AC005785.1, AC005786.2, AC005837.4, AC005920.1, AC005920.3, AC006026.3, AC006058.3, AC006116.9, AC006213.2, AC006238.1, AC006299.1, AC006449.1, AC006449.2, AC006449.6, AC006483.2, AC006504.7,
AC006581.2, AC007250.1, AC007375.3, AC007405.3, AC007663.3, AC007663.4, AC007686.3, AC007834.1, AC007881.3, AC007950.2, AC007993.2, AC008060.2, AC008115.1, AC008115.3, AC008403.3, AC008443.4, AC008494.3, AC008543.5, AC008572.1, AC008608.2, AC008622.2, AC008641.1, AC008686.1, AC008687.3, AC008734.2,
AC008735.2, AC008736.2, AC008738.1, AC008738.2, AC008738.5, AC008750.5, AC008760.2, AC008763.1, AC008764.6, AC008875.1, AC008897.2, AC009061.1, AC009097.4, AC009107.1, AC009126.1, AC009127.1, AC009133.2, AC009133.4, AC009163.7, AC009309.1, AC009403.2, AC009495.3, AC009511.2, AC009560.1, AC009570.1,
AC009812.1, AC009831.1, AC009961.1, AC010198.1, AC010223.1, AC010271.2, AC010319.3, AC010325.2, AC010327.5, AC010336.1, AC010336.2, AC010336.3, AC010487.3, AC010504.1, AC010654.1, AC010729.2, AC010735.2, AC010761.2, AC010761.4, AC010761.6, AC010913.1, AC010969.1, AC010980.1, AC010997.3, AC010997.5,
AC011445.1, AC011445.2, AC011450.1, AC011466.1, AC011468.5, AC011474.2, AC011491.3, AC011495.3, AC011498.1, AC011815.1, AC011815.2, AC012150.1, AC012306.2, AC012307.1, AC012313.7, AC012313.9, AC012358.3, AC012368.1, AC012508.2, AC012531.1, AC012615.1, AC012615.4, AC012615.5, AC012676.1, AC013356.2,
AC013394.1, AC013565.3, AC013731.1, AC015726.2, AC015795.1, AC015802.1, AC015813.4, AC015849.2, AC015871.4, AC015912.3, AC016027.1, AC016257.1, AC016405.2, AC016738.1, AC016773.1, AC016831.1, AC016876.3, AC017083.1, AC017100.1, AC018553.2, AC018653.1, AC018653.3, AC018730.1, AC018761.2, AC018926.2,
AC019131.1, AC019257.2, AC020558.1, AC020659.2, AC020765.2, AC020910.5, AC020922.4, AC020978.4, AC021016.3, AC021188.1, AC021242.3, AC021549.1, AC022007.1, AC022098.2, AC022098.4, AC022113.1, AC022154.1, AC022182.1, AC022364.1, AC022509.3, AC022509.4, AC022613.2, AC022784.3, AC022916.1, AC022966.1,
AC023302.1, AC023310.4, AC023347.1, AC023389.1, AC023509.3, AC023790.2, AC023794.6, AC024267.6, AC024575.1, AC024592.1, AC024651.2, AC024909.1, AC025262.1, AC025283.2, AC025287.2, AC025766.1, AC026124.2, AC026191.1, AC026202.2, AC026458.2, AC026471.1, AC026471.4, AC026688.2, AC026691.1, AC026726.1,
AC026770.1, AC026803.2, AC027307.1, AC027644.3, AC027682.3, AC027682.4, AC027682.6, AC034102.3, AC034102.6, AC034206.1, AC044849.1, AC048341.2, AC051619.6, AC051619.7, AC053503.5, AC055811.3, AC064801.1, AC064836.3, AC067750.1, AC067930.1, AC068025.1, AC068205.1, AC068389.2, AC068418.1, AC068473.5,
AC068580.1, AC068724.1, AC068790.6, AC068831.6, AC069148.1, AC069185.1, AC069213.1, AC073046.1, AC073050.1, AC073133.1, AC073263.2, AC073314.1, AC073316.1, AC073389.1, AC073508.3, AC073842.2, AC073869.5, AC073896.4, AC073957.1, AC073957.2, AC074032.1, AC074044.1, AC074050.2, AC074212.1, AC078802.1,
AC078846.1, AC078883.2, AC079174.1, AC079305.1, AC079305.3, AC079313.2, AC079336.1, AC079447.1, AC079610.1, AC079790.1, AC079834.2, AC079907.1, AC080013.5, AC080075.1, AC080129.1, AC080188.1, AC083843.2, AC083880.1, AC084018.1, AC084125.1, AC084125.4, AC084211.1, AC084809.1, AC087239.1, AC087276.2,
AC087280.2, AC087289.2, AC087388.1, AC087521.3, AC087623.2, AC087752.3, AC090115.1, AC090360.1, AC090527.3, AC090607.5, AC090826.2, AC090844.2, AC090912.1, AC090970.2, AC091045.1, AC091133.3, AC091212.1, AC091271.1, AC091564.3, AC091564.6, AC091965.1, AC092067.1, AC092117.1, AC092119.3, AC092143.2,
AC092171.4, AC092279.1, AC092295.1, AC092468.1, AC092634.4, AC092667.1, AC092720.1, AC092807.3, AC092944.1, AC093152.1, AC093249.2, AC093503.1, AC093503.2, AC093512.1, AC093627.3, AC093627.7, AC093702.1, AC093752.2, AC093904.1, AC096536.2, AC096649.1, AC097532.2, AC097639.1, AC098850.2, AC098934.4,
AC099343.2, AC099508.1, AC099684.3, AC100778.3, AC100793.2, AC100810.3, AC100835.1, AC103591.3, AC103724.3, AC103952.1, AC104123.1, AC104187.1, AC104506.1, AC104521.1, AC104564.2, AC104564.3, AC104564.4, AC104662.2, AC104985.1, AC104985.2, AC105137.2, AC105935.1, AC106028.2, AC106739.1, AC106782.5,
AC106795.3, AC106820.4, AC107373.2, AC108002.1, AC108134.2, AC108142.1, AC108673.2, AC108693.2, AC109597.2, AC110285.5, AC110285.6, AC110769.1, AC110769.2, AC112220.2, AC112236.2, AC113398.2, AC114271.1, AC114488.3, AC114489.1, AC114730.1, AC114956.1, AC114956.3, AC115102.1, AC115618.1, AC116021.1,
AC116025.2, AC116036.2, AC116351.2, AC117394.2, AC118553.1, AC118755.2, AC120024.1, AC120498.9, AC121338.2, AC121761.2, AC123912.1, AC124067.1, AC124067.2, AC124067.4, AC124276.1, AC124784.1, AC124944.1, AC125494.1, AC126118.1, AC126121.2, AC126755.3, AC126763.1, AC127002.2, AC127024.2, AC127024.3,
AC128687.2, AC130343.2, AC131212.1, AC131235.3, AC132872.1, AC132872.2, AC133550.3, AC133552.5, AC134043.2, AC134349.1, AC134682.1, AC134772.1, AC135048.2, AC135048.3, AC135050.5, AC135178.4, AC135279.4, AC137590.2, AC137834.2, AC138028.6, AC138207.4, AC138393.3, AC138466.1, AC138932.2, AC139149.1,
AC139493.2, AC139530.1, AC142472.1, AC144831.1, AC145207.7, AC145285.3, AC145285.6, AC147067.1, AC211433.2, AC231533.1, AC233280.1, AC233992.3, AC239799.1, AC239800.2, AC242426.2, AC242426.3, AC243547.2, AC243571.2, AC243585.2, AC243960.1, AC245014.1, AC245014.3, AC245041.2, AC245052.1, AC246785.3,
AC254629.1, AC254633.1, ACAA1, ACAA2, ACACA, ACACB, ACAD10, ACAD11, ACAD8, ACAD9, ACADL, ACADM, ACADS, ACADSB, ACADVL, ACAN, ACAP1, ACAP2, ACAP3, ACAT1, ACAT2, ACBD3, ACBD4, ACBD5, ACBD7,
ACCS, ACD, ACE, ACER2, ACER3, ACHE, ACIN1, ACKR2, ACLY, ACO1, ACO2, ACOT1, ACOT11, ACOT13, ACOT7, ACOT8, ACOT9, ACOX1, ACOX3, ACOXL, ACP1, ACP2, ACP5, ACP6, ACRBP,
ACSBG2, ACSF2, ACSF3, ACSL3, ACSL4, ACSL6, ACSM3, ACSS1, ACSS2, ACSS3, ACTA2, ACTA2-AS1, ACTB, ACTG1, ACTG1P25, ACTL6A, ACTL6B, ACTMAP, ACTN1, ACTN1-DT, ACTN2, ACTN3, ACTN4, ACTR10, ACTR1A,
ACTR1B, ACTR2, ACTR3, ACTR3C, ACTR5, ACTR6, ACTR8, ACVR1, ACVR1B, ACVR1C, ACVR2A, ACVR2B, ACVR2B-AS1, ACVRL1, ACY1, ACYP1, ACYP2, AD000671.3, ADA, ADAD2, ADAM10, ADAM11, ADAM15, ADAM17, ADAM19,
ADAM22, ADAM23, ADAM29, ADAM9, ADAMTS1, ADAMTS10, ADAMTS12, ADAMTS14, ADAMTS15, ADAMTS16, ADAMTS16-DT, ADAMTS17, ADAMTS18, ADAMTS19, ADAMTS2, ADAMTS20, ADAMTS3, ADAMTS4, ADAMTS6, ADAMTS7, ADAMTS7P4, ADAMTS9, ADAMTSL3, ADAMTSL4, ADAMTSL5,
ADAP1, ADAP2, ADAR, ADARB1, ADARB2, ADAT1, ADAT2, ADAT3, ADCK1, ADCK2, ADCK5, ADCY3, ADCY5, ADCY6, ADCY6-DT, ADCY7, ADCY9, ADCYAP1, ADCYAP1R1, ADD1, ADD2, ADD3, ADD3-AS1, ADGB, ADGB-DT,
ADGRA1, ADGRA2, ADGRA3, ADGRA3P1, ADGRB1, ADGRB2, ADGRB3, ADGRD1, ADGRD2, ADGRE2, ADGRE3, ADGRE5, ADGRF3, ADGRG1, ADGRG6, ADGRL1-AS1, ADGRV1, ADH4, ADH5, ADHFE1, ADI1, ADIPOR1, ADIPOR2, ADISSP, ADK,
ADM5, ADNP, ADNP2, ADO, ADORA1, ADORA2A, ADPGK, ADPGK-AS1, ADPRHL1, ADPRM, ADPRS, ADRA1B, ADRA1D, ADRA2A, ADRA2B, ADRB1, ADRM1, ADSL, ADSS1, ADSS2, AEBP1, AEBP2, AEN, AF067845.5, AF111167.1,
AF111169.1, AF111169.2, AF129075.2, AF129408.1, AF213884.3, AFAP1, AFAP1L1, AFAP1L2, AFDN, AFF1, AFF3, AFF4, AFF4-DT, AFG1L, AFG2A, AFG2B, AFG3L2, AFMID, AFTPH, AGA, AGAP1, AGAP2, AGAP2-AS1, AGAP3, AGBL3,
AGBL5, AGFG1, AGFG2, AGGF1, AGK, AGK-DT, AGL, AGO1, AGO2, AGO3, AGO4, AGPAT1, AGPAT2, AGPAT3, AGPAT4, AGPAT5, AGPS, AGPS-DT, AGR2, AGRN, AGTPBP1, AGTR1, AGTRAP, AGXT, AHCTF1,
AHCY, AHCYL1, AHCYL2, AHDC1, AHI1, AHI1-DT, AHNAK, AHNAK2, AHR, AHRR, AHSA1, AHSA2P, AIDA, AIF1L, AIFM1, AIFM2, AIG1, AIMP1, AIMP2, AIP, AIRIM, AJUBA, AK1, AK2, AK3,
AK4, AK5, AK6, AK7, AK9, AKAP1, AKAP1-DT, AKAP10, AKAP11, AKAP12, AKAP13, AKAP17A, AKAP19, AKAP2, AKAP3, AKAP5, AKAP7, AKAP8, AKAP8L, AKAP9, AKIP1, AKIRIN1, AKIRIN2, AKNA, AKR1A1,
AKR1B1, AKR1D1, AKR7A2, AKT1, AKT1S1, AKT2, AKT3, AKTIP, AL008635.1, AL020996.1, AL020997.2, AL021707.1, AL021878.2, AL022157.1, AL022313.2, AL022328.1, AL023803.3, AL023806.1, AL023881.1, AL031432.3, AL031665.2, AL031848.2, AL033528.2, AL034428.1, AL035420.3,
AL035701.1, AL049597.2, AL049648.1, AL049780.2, AL049794.2, AL049796.1, AL049874.3, AL050403.2, AL080276.2, AL109614.1, AL109945.1, AL109976.1, AL117332.1, AL117335.1, AL118522.1, AL118558.3, AL121578.3, AL121761.1, AL121906.1, AL132712.1, AL132857.1, AL133346.1, AL133481.1, AL133551.1, AL135905.1,
AL136131.3, AL136172.1, AL136301.1, AL136309.4, AL137009.1, AL137060.3, AL137802.2, AL137856.1, AL138762.1, AL138767.1, AL138831.1, AL138831.2, AL138895.1, AL138966.2, AL138995.1, AL139035.1, AL139099.4, AL139246.4, AL139246.5, AL139286.2, AL139288.1, AL139383.1, AL139412.1, AL157400.5, AL157813.1,
AL157888.1, AL157904.1, AL158151.3, AL158152.2, AL158211.3, AL158835.2, AL160291.1, AL160313.1, AL160411.1, AL161421.1, AL161729.1, AL161756.1, AL161772.1, AL161785.3, AL161937.1, AL162171.1, AL162231.2, AL162258.2, AL162311.3, AL162386.2, AL162412.1, AL162713.1, AL353593.1, AL353708.1, AL353708.3,
AL353771.1, AL353801.3, AL353803.4, AL354811.1, AL354892.1, AL354919.2, AL355001.2, AL355075.4, AL355297.2, AL355490.2, AL355803.1, AL356441.1, AL356488.2, AL357033.3, AL357314.1, AL358472.3, AL358472.4, AL358473.1, AL358613.2, AL358781.1, AL358933.1, AL359258.2, AL359317.1, AL359397.1, AL359710.1,
AL359711.2, AL359764.1, AL359878.1, AL359915.1, AL360012.1, AL360268.1, AL365295.1, AL365436.2, AL390294.1, AL390816.2, AL390866.1, AL391069.3, AL391262.1, AL391335.1, AL392046.1, AL392172.1, AL442128.2, AL445248.1, AL449266.1, AL449423.1, AL450344.3, AL450992.1, AL451069.2, AL451085.1, AL512506.1,
AL512604.3, AL512625.2, AL512791.1, AL513211.1, AL513320.1, AL513327.1, AL583722.2, AL590666.3, AL590705.1, AL590714.1, AL590787.1, AL590822.1, AL591845.1, AL592071.1, AL592166.1, AL592295.4, AL592494.2, AL596087.3, AL596094.1, AL596244.1, AL606970.1, AL627171.1, AL645608.1, AL645608.2, AL645608.7,
AL645608.8, AL645924.1, AL645939.4, AL645941.1, AL662844.4, AL662884.1, AL663074.1, AL669970.2, AL691403.2, AL691432.2, AL731577.2, AL732314.6, ALAD, ALAS1, ALCAM, ALDH16A1, ALDH18A1, ALDH1A2, ALDH1A3, ALDH1B1, ALDH1L1, ALDH1L1-AS2, ALDH1L2, ALDH2, ALDH3A2,
ALDH3B1, ALDH4A1, ALDH6A1, ALDH7A1, ALDH9A1, ALDOA, ALDOC, ALG1, ALG10, ALG10B, ALG11, ALG12, ALG13, ALG14, ALG1L9P, ALG2, ALG3, ALG5, ALG6, ALG8, ALG9, ALK, ALKAL1, ALKAL2, ALKBH1,
ALKBH2, ALKBH3, ALKBH3-AS1, ALKBH4, ALKBH5, ALKBH6, ALKBH7, ALKBH8, ALMS1, ALOX12P2, ALOX5, ALOXE3, ALPK1, ALS2, ALS2CL, ALX1, ALYREF, AMACR, AMD1, AMDHD1, AMDHD2, AMER1, AMER3, AMFR, AMIGO2,
AMIGO3, AMMECR1L, AMN1, AMN1-AS1, AMOT, AMOTL1, AMOTL2, AMPD2, AMPD3, AMPH, AMZ2, AMZ2P1, ANAPC1, ANAPC10, ANAPC11, ANAPC13, ANAPC15, ANAPC16, ANAPC2, ANAPC4, ANAPC5, ANG, ANGEL1, ANGEL2, ANGPTL1,
ANGPTL2, ANGPTL6, ANK1, ANK2, ANK3, ANKDD1A, ANKEF1, ANKFY1, ANKH, ANKHD1, ANKHD1-DT, ANKHD1-EIF4EBP3, ANKIB1, ANKLE2, ANKMY1, ANKMY2, ANKRA2, ANKRD10, ANKRD11, ANKRD11-AS2, ANKRD12, ANKRD13A, ANKRD13B, ANKRD13C, ANKRD13C-DT,
ANKRD13D, ANKRD16, ANKRD17, ANKRD17-DT, ANKRD18B, ANKRD19P, ANKRD20A5P, ANKRD20A8P, ANKRD23, ANKRD24, ANKRD26, ANKRD27, ANKRD28, ANKRD31, ANKRD33B, ANKRD34A, ANKRD34B, ANKRD35, ANKRD36, ANKRD36B, ANKRD36C, ANKRD37, ANKRD39, ANKRD40, ANKRD42,
ANKRD42-DT, ANKRD44, ANKRD46, ANKRD49, ANKRD50, ANKRD52, ANKRD53, ANKRD54, ANKRD55-AS1, ANKRD6, ANKRD60, ANKRD62P1, ANKRD63, ANKRD65, ANKRD7, ANKRD9, ANKS1A, ANKS1B, ANKS3, ANKS6, ANKUB1, ANKZF1, ANLN, ANO1, ANO10,
ANO2, ANO4, ANO6, ANO7, ANO8, ANO9, ANOS1, ANP32A, ANP32B, ANP32E, ANPEP, ANTKMT, ANTXR1, ANTXR2, ANXA11, ANXA2, ANXA2R, ANXA2R-AS1, ANXA4, ANXA5, ANXA6, ANXA7, ANXA8L1, ANXA9, AOC1,
AOPEP, AP000347.2, AP000350.5, AP000547.3, AP000640.1, AP000697.1, AP000769.2, AP000781.1, AP000894.3, AP000894.4, AP000911.1, AP000936.1, AP001062.2, AP001107.2, AP001107.3, AP001160.2, AP001160.3, AP001178.1, AP001267.2, AP001269.4, AP001363.2, AP001412.1, AP001437.1, AP001453.1, AP001469.1,
AP001626.1, AP002433.1, AP002770.1, AP003068.1, AP003396.3, AP003419.2, AP003419.3, AP003550.1, AP003680.1, AP004609.3, AP005137.2, AP005264.1, AP005329.3, AP005432.2, AP006287.2, AP006547.1, AP006621.1, AP006621.4, AP006623.1, AP1AR, AP1B1, AP1G1, AP1G2, AP1M1, AP1M2,
AP1S1, AP1S2, AP1S3, AP2A1, AP2A2, AP2B1, AP2M1, AP2S1, AP3B1, AP3B2, AP3D1, AP3M1, AP3M2, AP3S1, AP3S2, AP4B1, AP4E1, AP4M1, AP4S1, AP5B1, AP5M1, AP5S1, AP5Z1, APAF1, APBA1,
APBA3, APBB2, APBB3, APC, APC2, APCDD1, APEH, APEX1, APEX2, APH1A, APH1B, API5, APIP, APLF, APLP1, APLP2, APMAP, APOBEC3B, APOBEC3C, APOBEC3D, APOBEC3F, APOBEC3G, APOC1, APOD, APOE,
APOL2, APOLD1, APOLTP, APOM, APOO, APOOL, APP, APP-DT, APPBP2, APPL1, APPL2, APRT, APTR, APTX, AQP11, AQP3, AQP4, AQP6, AQR, AR, ARAF, ARAP1, ARAP2, ARAP2-AS1, ARAP3,
ARB2A, ARC, ARCN1, AREG, AREL1, ARF1, ARF3, ARF4, ARF5, ARF6, ARFGAP1, ARFGAP2, ARFGAP3, ARFGEF1, ARFGEF1-DT, ARFGEF2, ARFIP1, ARFIP2, ARFRP1, ARG2, ARGLU1, ARHGAP1, ARHGAP10, ARHGAP11B-DT, ARHGAP12,
ARHGAP17, ARHGAP18, ARHGAP19, ARHGAP19-SLIT1, ARHGAP20, ARHGAP21, ARHGAP22, ARHGAP24, ARHGAP26, ARHGAP27, ARHGAP28, ARHGAP29, ARHGAP29-AS1, ARHGAP31, ARHGAP31-AS1, ARHGAP32, ARHGAP33, ARHGAP4, ARHGAP40, ARHGAP42, ARHGAP45, ARHGAP5, ARHGAP6, ARHGAP8, ARHGDIA,
ARHGDIG, ARHGEF1, ARHGEF10, ARHGEF10L, ARHGEF11, ARHGEF12, ARHGEF16, ARHGEF17, ARHGEF17-AS1, ARHGEF18, ARHGEF19, ARHGEF2, ARHGEF2-AS2, ARHGEF25, ARHGEF26, ARHGEF26-AS1, ARHGEF28, ARHGEF3, ARHGEF37, ARHGEF39, ARHGEF4, ARHGEF40, ARHGEF6, ARHGEF7, ARHGEF7-AS2,
ARHGEF9, ARID1A, ARID1B, ARID2, ARID3A, ARID3B, ARID3C, ARID4A, ARID4B, ARID5A, ARID5B, ARIH1, ARIH2, ARIH2OS, ARK2C, ARK2N, ARL1, ARL10, ARL13B, ARL14EP, ARL15, ARL16, ARL17B, ARL2, ARL2-SNX15,
ARL2BP, ARL3, ARL4A, ARL4C, ARL4D, ARL5A, ARL5B, ARL6, ARL6IP1, ARL6IP4, ARL6IP5, ARL6IP6, ARL8A, ARL8B, ARMC1, ARMC10, ARMC2, ARMC5, ARMC6, ARMC7, ARMC8, ARMC9, ARMCX2, ARMCX3, ARMCX4,
ARMCX5, ARMCX5-GPRASP2, ARMCX6, ARMH1, ARMH3, ARMH4, ARNT, ARNT2, ARNT2-DT, ARPC1A, ARPC1B, ARPC2, ARPC3, ARPC4, ARPC4-TTLL3, ARPC5, ARPC5L, ARPIN, ARPIN-AP3S2, ARPP19, ARRB1, ARRB2, ARRDC1, ARRDC1-AS1, ARRDC2,
ARRDC3, ARRDC3-AS1, ARRDC4, ARSA, ARSG, ARSI, ARSK, ART5, ARTN, ARV1, ARVCF, ASAH1, ASAH2B, ASAP1, ASAP2, ASAP3, ASB1, ASB13, ASB16-AS1, ASB6, ASB7, ASB8, ASCC1, ASCC2, ASCC3,
ASF1A, ASF1B, ASGR1, ASH1L, ASH2L, ASIC1, ASL, ASNS, ASNSD1, ASPDH, ASPH, ASPHD1, ASPHD2, ASPM, ASPSCR1, ASRGL1, ASS1, ASTE1, ASTN2, ASXL1, ASXL2, ATAD1, ATAD2, ATAD2B, ATAD3A,
ATAD3B, ATAD5, ATAT1, ATE1, ATF1, ATF2, ATF3, ATF4, ATF5, ATF6, ATF6B, ATF7, ATF7-NPFF, ATF7IP, ATF7IP2, ATG10, ATG101, ATG12, ATG13, ATG16L1, ATG16L2, ATG2A, ATG2B, ATG3, ATG4A,
ATG4B, ATG4C, ATG4D, ATG5, ATG7, ATG9A, ATG9B, ATIC, ATL1, ATL2, ATL3, ATM, ATMIN, ATN1, ATOH1, ATOSA, ATOSB, ATOX1, ATP10A, ATP10B, ATP10D, ATP11A, ATP11B, ATP11C, ATP12A,
ATP13A1, ATP13A2, ATP13A3, ATP13A4, ATP1A1, ATP1A1-AS1, ATP1A3, ATP1B1, ATP1B2, ATP1B3, ATP23, ATP2A1, ATP2A1-AS1, ATP2A2, ATP2A3, ATP2B1, ATP2B1-AS1, ATP2B2, ATP2B4, ATP2C1, ATP4A, ATP5F1A, ATP5F1B, ATP5F1C, ATP5F1D,
ATP5F1E, ATP5IF1, ATP5MC1, ATP5MC2, ATP5MC3, ATP5ME, ATP5MF, ATP5MF-PTCD1, ATP5MJ, ATP5MK, ATP5PB, ATP5PD, ATP5PF, ATP5PO, ATP6AP1, ATP6AP1-DT, ATP6AP2, ATP6V0A1, ATP6V0A2, ATP6V0B, ATP6V0C, ATP6V0D1, ATP6V0D1-DT, ATP6V0E1, ATP6V0E2,
ATP6V0E2-AS1, ATP6V1A, ATP6V1B2, ATP6V1C1, ATP6V1D, ATP6V1E1, ATP6V1E2, ATP6V1F, ATP6V1G1, ATP6V1G2, ATP6V1G2-DDX39B, ATP6V1H, ATP7A, ATP7B, ATP8A1, ATP8A2, ATP8B1, ATP8B2, ATP8B3, ATP9B, ATPAF1, ATPAF2, ATPSCKMT, ATR, ATRAID,
ATRN, ATRNL1, ATRX, ATXN1, ATXN10, ATXN1L, ATXN2, ATXN2-AS, ATXN2L, ATXN3, ATXN7, ATXN7L1, ATXN7L2, ATXN7L3, ATXN7L3-AS1, ATXN7L3B, AUH, AUNIP, AUP1, AURKA, AURKAIP1, AURKB, AUTS2, AVEN, AVL9,
AVPI1, AVPR1A, AVPR1B, AVPR1B-DT, AVPR2, AXDND1, AXIN1, AXIN2, AXL, AZI2, AZIN1, AZIN2, B2M, B3GALNT1, B3GALNT2, B3GALT5, B3GALT5-AS1, B3GALT6, B3GALT9, B3GAT1, B3GAT2, B3GAT3, B3GNT2, B3GNT3, B3GNT4,
B3GNT5, B3GNT8, B4GALNT1, B4GALNT3, B4GALNT4, B4GALT1, B4GALT1-AS1, B4GALT2, B4GALT3, B4GALT4, B4GALT5, B4GALT6, B4GALT7, B9D1, B9D2, BAALC, BABAM1, BABAM2, BACC1, BACE1, BACE2, BACH2, BAD, BAG1, BAG2,
BAG3, BAG4, BAG5, BAG6, BAHCC1, BAHD1, BAIAP2, BAIAP2-DT, BAIAP2L1, BAIAP2L2, BAIAP3, BAK1, BAMBI, BANF1, BANP, BAP1, BARD1, BARHL2, BARX1, BARX1-DT, BARX2, BASP1, BASP1-AS1, BATF2, BATF3,
BAX, BAZ1A, BAZ1A-AS1, BAZ1B, BAZ2A, BAZ2B, BBC3, BBIP1, BBLN, BBOF1, BBS1, BBS10, BBS12, BBS2, BBS4, BBS7, BBS7-DT, BBS9, BBX, BCAM, BCAN, BCAN-AS2, BCAP29, BCAP31, BCAR1,
BCAR3, BCAS2, BCAS3, BCAS4, BCAT1, BCAT2, BCCIP, BCDIN3D, BCDIN3D-AS1, BCKDHA, BCKDHB, BCKDK, BCL10, BCL11A, BCL2, BCL2L1, BCL2L11, BCL2L12, BCL2L13, BCL2L2, BCL2L2-PABPN1, BCL3, BCL6, BCL6B, BCL7B,
BCL7C, BCL9, BCL9L, BCLAF1, BCOR, BCORL1, BCR, BCRP8, BCS1L, BDKRB2, BDNF, BDNF-AS, BDP1, BEAN1, BECN1, BEGAIN, BEND3, BEND4, BEND5, BEND6, BEND7, BEST1, BET1, BET1L, BEX1,
BEX2, BEX3, BEX4, BEX5, BFAR, BFSP1, BHLHA15, BHLHA9, BHLHE23, BHLHE40, BHLHE40-AS1, BHLHE41, BICC1, BICD1, BICD2, BICDL1, BICRA, BICRA-AS2, BICRAL, BID, BIK, BIN1, BIN3, BIRC2, BIRC3,
BIRC5, BIRC6, BISPR, BIVM, BKGD, BLACAT1, BLCAP, BLM, BLMH, BLOC1S1, BLOC1S2, BLOC1S3, BLOC1S5, BLOC1S5-TXNDC5, BLOC1S6, BLTP1, BLTP2, BLTP3A, BLTP3B, BLTP3B-DT, BLVRA, BLVRB, BLZF1, BMAL1, BMAL2,
BMF, BMI1, BMP1, BMP2K, BMP2K-DT, BMP4, BMP6, BMP7, BMP8A, BMP8B, BMPER, BMPR1A, BMPR2, BMS1, BMS1P4, BMS1P4-AGAP5, BNC2, BNC2-AS1, BNIP1, BNIP2, BNIP3, BNIP3L, BOC, BOD1, BOD1L1,
BOLA1, BOLA3, BOLA3-DT, BOP1, BORA, BORCS5, BORCS7, BORCS8, BPGM, BPHL, BPNT1, BPNT2, BRAF, BRAP, BRAT1, BRCA1, BRCA2, BRCC3, BRD10, BRD2, BRD3, BRD3OS, BRD4, BRD7, BRD8,
BRD9, BRF1, BRF2, BRI3, BRI3BP, BRICD5, BRINP2, BRIP1, BRIX1, BRK1, BRME1, BRMS1, BRMS1L, BROX, BRPF1, BRPF3, BRSK1, BRSK2, BRWD1, BRWD3, BSCL2, BSDC1, BSG, BSPRY, BST2,
BSX, BTAF1, BTBD1, BTBD10, BTBD19, BTBD2, BTBD3, BTBD6, BTBD7, BTBD8, BTD, BTF3, BTF3L4, BTG1, BTG2, BTG2-DT, BTG3, BTG3-AS1, BTK, BTN2A1, BTN2A2, BTN2A3P, BTNL12P, BTNL9, BTRC,
BUB1, BUB1B, BUB3, BUD13, BUD13-DT, BUD23, BUD31, BX284668.6, BX323046.1, BYSL, BZW1, BZW1-AS1, BZW2, C10orf143, C10orf53, C10orf67, C10orf67-AS1, C10orf88, C10orf88B, C10orf95-AS1, C11orf24, C11orf58, C11orf65, C11orf68, C11orf71,
C11orf91, C11orf96, C11orf97, C11orf98, C12orf57, C12orf60, C12orf75, C12orf76, C13orf42, C14orf119, C14orf132, C14orf39, C14orf93, C15orf40, C15orf61, C15orf62, C16orf46, C16orf86, C16orf95, C16orf95-DT, C17orf100, C17orf113, C17orf114, C17orf58, C17orf67,
C17orf75, C18orf32, C18orf54, C19orf12, C19orf25, C19orf38, C19orf44, C19orf47, C19orf48P, C19orf53, C19orf73, C19orf81, C1D, C1GALT1, C1GALT1C1, C1GALT1C1L, C1orf105, C1orf116, C1orf122, C1orf159, C1orf174, C1orf198, C1orf21, C1orf21-DT, C1orf216,
C1orf220, C1orf35, C1orf50, C1orf52, C1orf53, C1orf54, C1orf56, C1orf74, C1orf87, C1QBP, C1QL1, C1QL4, C1QTNF1, C1QTNF12, C1QTNF2, C1QTNF6, C1QTNF8, C1R, C1RL, C1RL-AS1, C1S, C2, C20orf141, C20orf144, C20orf204,
C20orf96, C21orf58, C21orf91, C22orf15, C22orf23, C22orf39, C22orf46P, C2CD2L, C2CD3, C2CD4C, C2CD5, C2orf15, C2orf42, C2orf68, C2orf69, C2orf72, C2orf76, C2orf92, C3, C3orf18, C3orf38, C3orf52, C3orf80, C4BPB, C4orf33,
C4orf36, C4orf46, C5AR1, C5orf15, C5orf22, C5orf24, C5orf34, C5orf63, C6orf118, C6orf120, C6orf132, C6orf136, C6orf141, C6orf47, C6orf52, C6orf58, C6orf62, C6orf89, C7orf25, C7orf57, C8G, C8orf33, C8orf34, C8orf34-AS1, C8orf44,
C8orf48, C8orf58, C8orf76, C8orf82, C8orf88, C9, C9orf163, C9orf40, C9orf43, C9orf72, C9orf78, C9orf85, CA11, CA12, CA13, CA2, CA5B, CA5BP1, CAAP1, CAB39, CAB39L, CABCOCO1, CABIN1, CABLES1, CABLES2,
CABP1, CABP1-DT, CABYR, CACFD1, CACHD1, CACNA1G, CACNA1G-AS1, CACNA1H, CACNA2D1, CACNA2D2, CACNA2D3, CACNA2D4, CACNB1, CACNB2, CACNB3, CACNB4, CACNG2, CACNG5, CACNG6, CACTIN, CACTIN-AS1, CACUL1, CACYBP, CAD, CADM1,
CADM2, CADM4, CADPS2, CAGE1, CALCB, CALCOCO1, CALCOCO2, CALCR, CALD1, CALHM1, CALHM3, CALM1, CALM2, CALM3, CALR, CALR3, CALU, CALY, CAMK1, CAMK1D, CAMK2B, CAMK2D, CAMK2G, CAMK2N1, CAMK2N2,
CAMK4, CAMKK1, CAMKK2, CAMKMT, CAMKV, CAMLG, CAMSAP1, CAMSAP2, CAMSAP3, CAMTA1, CAMTA2, CAND1, CAND2, CANT1, CANX, CAP1, CAP1P2, CAP2, CAPN1, CAPN1-AS1, CAPN10, CAPN10-DT, CAPN11, CAPN12, CAPN14,
CAPN15, CAPN5, CAPN7, CAPNS1, CAPRIN1, CAPRIN2, CAPS2, CAPSL, CAPSL-DT, CAPZA1, CAPZA2, CAPZB, CARD10, CARD19, CARD8, CARD9, CARF, CARHSP1, CARHSP1-DT, CARM1, CARMIL1, CARMIL2, CARMIL3, CARNMT1, CARS1,
CARS2, CASC11, CASC18, CASC2, CASC3, CASC9, CASKIN2, CASP2, CASP3, CASP6, CASP7, CASP8, CASP8AP2, CASP9, CAST, CASTOR1, CASTOR3P, CASZ1, CAT, CATSPER2P1, CATSPER4, CATSPERD, CATSPERE, CATSPERG, CATSPERQ,
CAV1, CAV2, CAV2-DT, CBARP, CBFA2T2, CBFA2T3, CBFB, CBL, CBLB, CBLL1, CBLL1-AS1, CBLN1, CBLN3, CBR1, CBR3, CBR3-AS1, CBR4, CBX1, CBX2, CBX3, CBX3P2, CBX4, CBX5, CBX6, CBX7,
CBX8, CBY1, CC2D1A, CC2D1B, CC2D2A, CCAR1, CCAR2, CCBE1, CCDC102A, CCDC102B, CCDC106, CCDC107, CCDC110, CCDC112, CCDC116, CCDC12, CCDC120, CCDC121, CCDC122, CCDC124, CCDC125, CCDC126, CCDC127, CCDC134, CCDC136,
CCDC137, CCDC138, CCDC14, CCDC142, CCDC146, CCDC148, CCDC15, CCDC150, CCDC157, CCDC159, CCDC163, CCDC167, CCDC169, CCDC169-SOHLH2, CCDC171, CCDC174, CCDC178, CCDC18, CCDC183, CCDC184, CCDC186, CCDC187, CCDC188, CCDC191, CCDC194,
CCDC22, CCDC24, CCDC25, CCDC28A, CCDC28A-AS1, CCDC28B, CCDC3, CCDC30, CCDC32, CCDC33, CCDC33-AS1, CCDC34, CCDC38, CCDC39-AS1, CCDC40, CCDC42, CCDC47, CCDC51, CCDC57, CCDC59, CCDC6, CCDC61, CCDC66, CCDC68, CCDC7,
CCDC71, CCDC71L, CCDC74A, CCDC74B, CCDC77, CCDC78, CCDC8, CCDC80, CCDC82, CCDC85A, CCDC85B, CCDC85C, CCDC86, CCDC88A, CCDC88B, CCDC88C, CCDC88C-DT, CCDC89, CCDC9, CCDC90B, CCDC91, CCDC92, CCDC92B, CCDC93, CCDC97,
CCDC9B, CCER2, CCHCR1, CCKBR, CCL2, CCL27, CCM2, CCM2L, CCN1, CCN2, CCN3, CCNA1, CCNA2, CCNB1, CCNB1IP1, CCNB2, CCNC, CCND1, CCND2, CCND3, CCNDBP1, CCNE1, CCNE2, CCNF, CCNG1,
CCNG2, CCNH, CCNI, CCNI2, CCNJ, CCNJL, CCNK, CCNL1, CCNL2, CCNO, CCNO-DT, CCNQ, CCNT1, CCNT2, CCNY, CCNYL1, CCNYL2, CCP110, CCPG1, CCR10, CCSAP, CCSER1, CCSER2, CCT2, CCT3,
CCT4, CCT5, CCT6A, CCT6B, CCT6P1, CCT6P3, CCT7, CCT8, CCZ1, CCZ1B, CCZ1P1, CD101-AS1, CD151, CD164, CD19, CD200, CD24, CD27-AS1, CD274, CD276, CD2AP, CD2BP2, CD302, CD320, CD37,
CD40, CD44, CD46, CD46P1, CD47, CD55, CD58, CD59, CD63, CD63-AS1, CD68, CD70, CD72, CD81, CD81-AS1, CD82, CD83, CD8A, CD9, CD99, CD99L2, CD99P1, CDA, CDADC1, CDAN1,
CDC123, CDC14A, CDC14B, CDC16, CDC20, CDC20-DT, CDC20B, CDC23, CDC25A, CDC25B, CDC25C, CDC26, CDC27, CDC34, CDC37, CDC37L1, CDC37L1-DT, CDC40, CDC42, CDC42BPA, CDC42BPB, CDC42BPG, CDC42EP1, CDC42EP2, CDC42EP3,
CDC42EP4, CDC42EP5, CDC42SE1, CDC42SE2, CDC45, CDC50A, CDC5L, CDC6, CDC7, CDC73, CDCA2, CDCA3, CDCA4, CDCA5, CDCA7L, CDCA8, CDCP1, CDH1, CDH13-AS2, CDH15, CDH2, CDH22, CDH24, CDH3, CDH4,
CDH7, CDHR1, CDHR2, CDHR3, CDHR5, CDIN1, CDIP1, CDIPT, CDIPTOSP, CDK1, CDK10, CDK11A, CDK11B, CDK12, CDK13, CDK14, CDK16, CDK17, CDK18, CDK19, CDK2, CDK20, CDK2AP1, CDK2AP2, CDK4,
CDK5, CDK5R1, CDK5R2, CDK5RAP1, CDK5RAP2, CDK5RAP3, CDK6, CDK6-AS1, CDK7, CDK8, CDK9, CDKL1, CDKL2, CDKL3, CDKL5, CDKN1A, CDKN1B, CDKN1C, CDKN2A, CDKN2AIP, CDKN2B, CDKN2B-AS1, CDKN2C, CDKN2D, CDKN3,
CDNF, CDO1, CDON, CDPF1, CDR2, CDR2-DT, CDR2L, CDRT15P3, CDS1, CDS2, CDT1, CDV3, CDX2, CDYL, CDYL-AS1, CDYL2, CEACAM19, CEACAM21, CEBPA, CEBPA-DT, CEBPB, CEBPB-AS1, CEBPE, CEBPG, CEBPZ,
CEBPZOS, CECR2, CECR3, CELF1, CELF2, CELF4, CELF6, CELSR1, CELSR3, CEMIP, CEMIP2, CEMP1, CENATAC, CEND1, CENPA, CENPB, CENPBD1P, CENPC, CENPE, CENPF, CENPH, CENPI, CENPK, CENPL, CENPM
